laryngeal squamous cell carcinoma
Homo sapiens, Alliance of Genome Resources disease annotations

A laryngeal carcinoma that has material basis in squamous cells.

Identifier: DOID:2876
Synonyms: epidermoid carcinoma of the larynx; squamous cell carcinoma of larynx
Parent terms: is a squamous cell carcinoma; is a laryngeal carcinoma
Evidence codes: IAGP association of genotype and phenotype; IEP expression pattern

Associated genes (22):
- ADA (adenosine deaminase): marker, IEP PMID:8138195
- CAT (catalase): marker, IEP PMID:8138195
- CDC73 (cell division cycle 73): marker, IEP PMID:27334641
- CDKN1A (cyclin dependent kinase inhibitor 1A): marker, IEP PMID:15646812
- CTTN (cortactin): implicated, IAGP PMID:18991334
- EGFR (epidermal growth factor receptor): marker, IEP PMID:22549618
- ERBB2 (erb-b2 receptor tyrosine kinase 2): marker, IEP PMID:22549618
- ERBB3 (erb-b2 receptor tyrosine kinase 3): marker, IEP PMID:22549618
- ERBB4 (erb-b2 receptor tyrosine kinase 4): marker, IEP PMID:22549618
- FOXL2 (forkhead box L2): marker, IEP PMID:32517588
- GPX1 (glutathione peroxidase 1): marker, IEP PMID:28641905 | implicated, IAGP PMID:27188866
- MAP2K4 (mitogen-activated protein kinase kinase 4): marker, IEP PMID:19513509
- MIR136 (microRNA 136): marker, IEP PMID:32014687
- MIR31 (microRNA 31): marker, IEP PMID:29737563
- MLH1 (mutL homolog 1): marker, IEP PMID:23787767
- MMP2 (matrix metallopeptidase 2): marker, IEP PMID:17786346
- MSH2 (mutS homolog 2): marker, IEP PMID:23787767
- NAT2 (N-acetyltransferase 2): implicated, IAGP PMID:16155914; IAGP PMID:19922706
- PLCG1 (phospholipase C gamma 1): marker, IEP PMID:33466212
- PTGER2 (prostaglandin E receptor 2): marker, IEP PMID:26034388
- RELA (RELA proto-oncogene, NF-kB subunit): marker, IEP PMID:19513509
- XDH (xanthine dehydrogenase): marker, IEP PMID:8138195

Shown not to apply (1):
- GPX1 : not implicated, IAGP PMID:24074040
